# SPCS3

Organism: Homo sapiens
Source: miEAA, miRTarBase mature

microRNAs (84):
- hsa-let-7b-5p
- hsa-let-7e-5p
- hsa-miR-106a-3p
- hsa-miR-1238-5p
- hsa-miR-1292-3p
- hsa-miR-137-3p
- hsa-miR-140-5p
- hsa-miR-16-5p
- hsa-miR-192-5p
- hsa-miR-215-5p
- hsa-miR-224-3p
- hsa-miR-25-3p
- hsa-miR-30a-5p
- hsa-miR-32-5p
- hsa-miR-328-5p
- hsa-miR-363-3p
- hsa-miR-363-5p
- hsa-miR-3658
- hsa-miR-367-3p
- hsa-miR-3688-3p
- hsa-miR-3689d
- hsa-miR-377-5p
- hsa-miR-3978
- hsa-miR-4422
- hsa-miR-4427
- hsa-miR-4481
- hsa-miR-455-3p
- hsa-miR-4651
- hsa-miR-4694-3p
- hsa-miR-4704-5p
- hsa-miR-4728-3p
- hsa-miR-4745-5p
- hsa-miR-4758-5p
- hsa-miR-490-3p
- hsa-miR-5087
- hsa-miR-522-3p
- hsa-miR-548a-5p
- hsa-miR-548ab
- hsa-miR-548ad-5p
- hsa-miR-548ae-5p
- hsa-miR-548ak
- hsa-miR-548am-5p
- hsa-miR-548ap-5p
- hsa-miR-548aq-5p
- hsa-miR-548ar-5p
- hsa-miR-548as-5p
- hsa-miR-548au-5p
- hsa-miR-548av-5p
- hsa-miR-548ay-5p
- hsa-miR-548b-5p
- hsa-miR-548bb-5p
- hsa-miR-548c-3p
- hsa-miR-548c-5p
- hsa-miR-548d-5p
- hsa-miR-548h-5p
- hsa-miR-548i
- hsa-miR-548j-5p
- hsa-miR-548k
- hsa-miR-548l
- hsa-miR-548o-5p
- hsa-miR-548w
- hsa-miR-548y
- hsa-miR-559
- hsa-miR-608
- hsa-miR-6086
- hsa-miR-615-3p
- hsa-miR-637
- hsa-miR-6516-5p
- hsa-miR-6745
- hsa-miR-6752-5p
- hsa-miR-6795-5p
- hsa-miR-6842-5p
- hsa-miR-6851-5p
- hsa-miR-6852-5p
- hsa-miR-6880-5p
- hsa-miR-6885-5p
- hsa-miR-6887-5p
- hsa-miR-7109-5p
- hsa-miR-7110-5p
- hsa-miR-7847-3p
- hsa-miR-7851-3p
- hsa-miR-8054
- hsa-miR-92a-3p
- hsa-miR-92b-3p
